# epithelium development (GO:0060429)

Organism: Caenorhabditis elegans
Source: WormEnrichr library GO Biological Process AutoRIF
Set type: genes linked to the term through PubMed papers that mention both

Genes (68):
wve-1 vab-1 let-2 tra-2 blmp-1 cdc-42 unc-115 hmp-2 hlh-30 rme-1 pat-3 fem-3 nekl-2 ctr-9 rtfo-1 soap-1 mig-17 mlt-2 hmr-1 let-502 fbl-1 fos-1 ptp-3 lin-44 smo-1
sym-4 unc-40 ced-10 ulp-2 mig-10 ina-1 noca-1 leo-1 lin-22 nekl-3 chhy-1 sym-3 mig-18 ulp-1 pdi-2 cya-2 ins-11 sfa-1 mlt-4 mec-8 mlt-3 dre-1 unc-6 pafo-1 sta-2
unc-73 trd-1 fbn-1 asp-6 egl-43 aptf-2 wsp-1 dlg-1 cdc-73 daf-16 sdn-1 dex-1 mig-2 aptf-4 dyn-1 ins-1 sid-3 unc-34
